Organism: Homo sapiens
Source: Human Phenotype Ontology gene annotations

Genes with this phenotype in their diseases (2):
- PYGM (glycogen phosphorylase, muscle associated): glycogen storage disease V (OMIM:232600)
- GYS1 (glycogen synthase 1): glycogen storage disease due to muscle and heart glycogen synthase deficiency (OMIM:611556, 2/2)

Phenotype: Failure to elevate lactate upon ischemic exercise test
Failure to elevate lactate in blood washed out from ischemically exercised muscles as assayed by the forearm ischemic exercise test.
Identifier: HP:6000526
Parent terms: is a Abnormal glucose homeostasis
